GO term: peptidyl-lysine 5-dioxygenase activity
Species: Canis lupus familiaris
Database: Gene Ontology annotations
Description: Catalysis of the reaction: L-lysyl-[protein] + 2-oxoglutarate + O2 = (5S)-5-hydroxy-L-lysyl-[protein] + succinate + CO2.
Identifier: GO:0070815
Synonyms: peptide-lysine 5-dioxygenase activity; protein lysine hydroxylase activity
Parent terms: is a 2-oxoglutarate-dependent dioxygenase activity; is a catalytic activity, acting on a protein
Aspect: molecular function
Evidence codes: IEA electronic annotation

Genes annotated directly (1):
- JMJD6 (jumonji domain containing 6, arginine demethylase and lysine hydroxylase): enables, IEA
